Organism: Macaca mulatta
Source: Gene Ontology annotations
Aspect: biological process
Evidence codes: IBA biological aspect of ancestor; IEA electronic annotation

Genes annotated directly (1):
- SLC32A1 (solute carrier family 32 member 1): involved in, IBA

Genes annotated directly: involved in, IEA (6):
- SLC6A1 (solute carrier family 6 member 1)
- SLC6A11 (solute carrier family 6 member 11)
- SLC6A12 (solute carrier family 6 member 12)
- SLC6A13 (solute carrier family 6 member 13)
- SLC6A6 (solute carrier family 6 member 6)
- SLC6A8 (solute carrier family 6 member 8)

Further genes annotated to more specific terms (1):
- BEST1 (bestrophin 1)

GO term: gamma-aminobutyric acid transport
The directed movement of gamma-aminobutyric acid (GABA, 4-aminobutyrate), an amino acid which acts as a neurotransmitter in some organisms, into, out of or within a cell, or between cells, by means of some agent such as a transporter or pore.
Identifier: GO:0015812
Synonyms: 4-aminobutanoate transport; 4-aminobutyrate transport; GABA transport
Parent terms: is a amino acid transport; is a carboxylic acid transport; is a nitrogen compound transport
Child terms with annotated genes: gamma-aminobutyric acid secretion (1); gamma-aminobutyric acid reuptake (1); gamma-aminobutyric acid import (2)
